Organism: Escherichia coli K-12
Source: Gene Ontology annotations
Aspect: molecular function
Evidence codes: EXP inferred from experiment; IEA electronic annotation; ISS sequence or structural similarity

Genes annotated directly (2):
- gspE: enables, IEA; ISS
- secA: enables, EXP PMID:1825804; EXP PMID:2542029; IEA

GO term: protein-exporting ATPase activity
Enables the transfer of a solute or solutes from one side of a membrane to the other according to the reaction: ATP + H2O + protein+(in) = ADP + phosphate + protein+(out); drives the concomitant secretion of proteins.
Identifier: GO:0008564
Synonyms: ATPase-coupled protein transporter activity
Parent terms: is a protein-transporting ATPase activity
